# negative regulation of ascospore formation

Organism: Saccharomyces cerevisiae S288C
Source: Gene Ontology annotations
Aspect: biological process
Evidence codes: IGI genetic interaction; IMP mutant phenotype

Any process that stops, prevents, or reduces the frequency, rate or extent of ascospore formation, a process in which a sexual spore, named ascospore, from Ascomycete fungi was produced inside an ascus.

Genes annotated directly (2):
- MDS3 (Mds3p): involved in, IGI with PMD1 PMID:9383076; IMP PMID:9383076
- SUB1 (chromatin-binding transcription coactivator SUB1): involved in, IMP PMID:26147804

Identifier: GO:0075297
Parent terms: is a negative regulation of cell development; is a negative regulation of cell cycle process; is a regulation of ascospore formation; is a negative regulation of sexual sporulation resulting in formation of a cellular spore
Regulates: negatively regulates ascospore formation
